# M.vrpa

Organism: Caenorhabditis elegans
Source: Alliance of Genome Resources curated wild-type expression

post-embryonic cell of pedigree M.vrpa

Genes expressed here (5):
- fozi-1 (Formin-homology and zinc finger domains protein 1): (Nematoda Life Stage, immunohistochemistry) PMID:17138663
- hlh-8 (Twist-related protein): (Nematoda Life Stage, in situ reporter) PMID:9716413; (Nematoda Life Stage, immunohistochemistry) PMID:9716413
- lin-12 (lin-12/Notch intracellular domain): (Nematoda Life Stage, in situ reporter) PMID:8647389
- sem-2 (Transcription factor sem-2): (Nematoda Life Stage, in situ reporter) PMID:21307099
- unc-130 (Forkhead box protein unc-130): (Nematoda Life Stage, in situ reporter) PMID:29155044; (Nematoda Life Stage, expression assay) PMID:29155044

Identifier: WBbt:0007196
Parent terms: is a post-embryonic cell
